# MTOR (mechanistic target of rapamycin kinase)

Organism: Homo sapiens
Source: KEA3, STRING.bind library
Content: physical partners from STRING

Interacting proteins (153):
TAF12 NCBP2L UPF2 EIF4G2 RAD1 PABPC1L SLF1 XRCC6 LAMTOR5 EIF4G1 FKBP1A UPF3A RHEB PABPC4 HK2 PLD2 WDR38 RRAGC LONRF2 BECN1 YWHAE VAPB SLC38A9 LAMTOR2 WRN
IGBP1 YWHAQ WWOX RPTOR CSNK2A3 PRKDC TAF10 RIPK4 HSP90AA1 RB1CC1 MARK2 MEAF6 SMG9 TBK1 LAMTOR3 ZNRF2 TELO2 UPF1 ZFAND4 AKT1 SESN2 TADA3 UBD ITSN2 UBB
RRAGA YWHAG PRR5L SUPT3H HARS2 PML YWHAB PIK3R4 YWHAZ TERT PPP2CB MLXIPL FKBP8 ISG15 ATP7A PABPC1 RICTOR SQSTM1 RPL12 IQGAP1 ATG13 TFEB ULK3 SUPT20H RPS6
LIG4 EIF2AK1 MYD88 THADA FAU GAK SLC36A2 MLST8 UBL4B PDIA3 A1BG-AS1 UBC BARD1 LAMTOR4 EIF2AK4 TXN FANCM VPS54 FLCN ATM PDIK1L OASL ATG101 TTI1 PELP1
CSNK2A1 TRAF2 PABPC3 SETX YWHAH RNASEL XPO4 PTGES3 IPMK EIF4G3 RRAGB UBBP4 ULK1 IL4 ETF1 AKT1S1 PREX1 NCBP1 STK35 UBL4A FBXW7 RPS6KB1 RRAGD PPARGC1A DKC1
PPP2CA MRGBP UPF3B SESN3 HARS1 RPL10A PDPK1 ZGRF1 DMAP1 SMDT1 GPHN LAMTOR1 ITSN1 PIK3C3 CSNK2A2 NCBP2 DOCK4 RAD50 PRR5 SFN RPIA YY1 XPO6 DEPTOR ULK2
CRTC2 MAPKAP1 RASD2
